# WIZ (WIZ zinc finger)

Organism: Homo sapiens
Source: ChEA3 tissue library, circulatory
Content: genes co-expressed with the factor in samples of this tissue

Co-expressed genes (300):
SCAF1, CLPTM1, ZDHHC8, ENTREP3, BAHD1, MAPK7, LRFN3, SCAMP4, ATP6V0C, CSNK1D, MED25, SH3GL1, MED15, CC2D1A, GSK3A, CAMTA2, NAA60, MAP2K7, SUFU, SPHK2, FHIP2B, ZBTB45, ZNF865, ARHGDIA, RAB5C,
EPN1, MAP7D1, PPP6R1, TMEM259, PRR12, SLC38A12, SLC9A1, GRINA, RAVER1, MARK4, CHERP, CYB5R3, TMEM256-PLSCR3, PCGF2, DNAJC30, MEN1, CARM1, DLGAP4, G6PC3, ZMIZ2, NDOR1, DAP, MGRN1, CNOT3, VPS9D1,
PAK4, CTDNEP1, PSKH1, PRCC, TOLLIP, FAM234A, RAI1, TRIM62, PRKCSH, C11orf68, ATN1, PRRC2A, MAPK3, ARHGAP23, USP21, RAB1B, MBOAT7, TMEM184B, COASY, PXN, MYPOP, NAPA, INF2, ATF6B, LMF2,
MAP1S, ZYX, TNFSF12, SPPL2B, SORBS3, AKT1S1, GORASP1, GNA12, RAB11B, ZNF580, NACC1, FOXP4, PNPLA2, CTC-281F24.5, ZNF513, SGSH, FKRP, PCNX3, TGFB1, PPP1R12C, ATP13A1, POM121, NPRL3, PRKACA, RHOG,
TBC1D10B, MED16, MOSPD3, CSK, CCDC92, FIZ1, SETD1A, TRIP6, SHKBP1, TBC1D13, PRR14, CHST14, LRCH4, ATP6AP1, MOB3A, HNRNPUL2-BSCL2, MINK1, RANBP3, MIER2, SDF4, R3HDM4, DAGLA, UBALD1, NECTIN2, SYMPK,
GPR137, ZNF319, ZNF628, EVI5L, NCKAP5L, TBC1D17, TBKBP1, MLLT1, PLPPR2, TESK1, ARL8A, NLGN2, CCDC97, AP2A1, TICAM1, RNF167, HDAC7, PGAP6, LASP1, TSC22D4, BCORL1, RTL8A, ZNF575, NAGLU, SCAMP2,
TMEM143, LRP10, WBP2, SLC35C1, BCKDK, ENG, FBRS, GNB2, PIP5K1C, TNPO2, ANAPC2, KAT2A, PIAS3, KDELR1, SRC, SPATC1L, REXO1, HSF1, RELA, CFAP184, GTF2H4, NUCB1, DUSP8P5, DNAJC4, MCOLN1,
MAP3K10, PIGZ, AC112497.1, TAB1, SLC25A22, RP11-274B21.3, SH2B1, GGA3, LPCAT4, USP20, PYCR2, SLC35A4, EHD2, ZNF213, BAG6, IQSEC2, PLD3, RNPEPL1, CANT1, DCAF15, GRN, PLOD3, CEL, KLC2, ZNF579,
MGAT4B, POM121C, GIPC1, ULK1, PANX2, CLCN7, RP11-274B21.4, KLF16, NPDC1, SMPD1, CHMP6, HDAC10, KMT2B, ZNF444, IKBKG, EMD, ZNF142, THAP8, RARA, TMEM115, ZNF512B, CRTC1, FBRSL1, ATG9A, SIN3B,
ZNF768, SETD1B, TMEM127, CBARP, TMEM214, TEPSIN, CEP170B, CRTC2, TMEM150A, SAMD4B, TTYH3, MAN2B1, RING1, ZER1, SIRT6, FBXO10, SLC39A13, RUSC1, MARVELD1, STARD3, TMEM94, ZNF524, NRSN2, TMEM175, SGTA,
ERF, CSNK1E, TBC1D25, MICALL1, CTXN1, KCTD13, KXD1, NCOR2, SP2, XKR8, ATXN2L, PYGO2, SPNS1, MBD6, TCF7L1, RFX1, ASCC2, LTBR, PHETA1, BICRA, PEAR1, DPP9, TLE5, TOX2, CPTP,
ZDHHC1, CLDN15, SSH3, TRAPPC1, EEFSEC, NKIRAS2, WDTC1, RFNG, PTPN23, MBD1, SHISA4, RAB11FIP5, FAM53A, ZC3H3, RP11-989E6.13, SEC16A, PI4KB, NME4, FAAP100, CAPN1, COPE, OCEL1, RIN3, CHID1, SYVN1
